cellular response to hypoxia
Candida tropicalis MYA-3404, Gene Ontology annotations

Any process that results in a change in state or activity of a cell (in terms of movement, secretion, enzyme production, gene expression, etc.) as a result of a stimulus indicating lowered oxygen tension. Hypoxia, defined as a decline in O2 levels below normoxic levels of 20.8 - 20.95%, results in metabolic adaptation at both the cellular and organismal level.

Identifier: GO:0071456
Synonyms: cellular response to hypoxic stress; cellular response to lowered oxygen tension
Parent terms: is a response to hypoxia; is a cellular response to stress; is a cellular response to decreased oxygen levels
Aspect: biological process
Evidence codes: IEA electronic annotation

Genes annotated directly (2):
- TYE7 (regulatory transcription factor TYE7): acts upstream of or within, IEA
- UPC2 (Upc2p): acts upstream of or within, IEA
